Organism: Mus musculus
Source: singleCellBase
Tissue: Multiple tissues

Markers, PMID 32728699 (3):
- Itgae (integrin alpha E, epithelial-associated)
- Cd69 (CD69 antigen)
- Il7r (interleukin 7 receptor)

Markers, PMID 31257026 (6):
Klra7, Klra9, Tbx21, Gzmb, Klra1, Ifng

Markers, PMID 32949498 (8):
Ccl5, Il2rb, Nkg7, Ptpn22, Ptprc, Tmsb10, Trbc2, Vps37b

Cell type: T cells, Multiple tissues
Subtypes: Effector T cells; Cluster2 and 4
Papers: A committed tissue-resident memory T cell precursor within the circulating CD8+ effector T cell pool | Neutrophils Driving Unconventional T Cells Mediate Resistance against Murine Sarcomas and Selected Human Tumors | Generation of a p16 Reporter Mouse and Its Use to Characterize and Target p16 high Cells In Vivo
